# Cpppapa

Organism: Caenorhabditis elegans
Source: Alliance of Genome Resources curated wild-type expression

Embryonic cell of pedigree Cpppapa.

Genes expressed here (2):
- hlh-1 (Myoblast determination protein 1 homolog): (Nematoda Life Stage, RNA in situ) PMID:7607073; (Nematoda Life Stage, immunohistochemistry) PMID:2175254
- pha-1 (F-box domain-containing protein;FTH domain-containing protein): (Nematoda Life Stage, in situ reporter) PMID:7607088

Identifier: WBbt:0006740
Parent terms: is a body wall muscle cell from C lineage; is a embryonic cell; is a DLR muscle
